# nuclear envelope organization

Organism: Candida parapsilosis CDC317
Source: Gene Ontology annotations
Aspect: biological process
Evidence codes: IEA electronic annotation

A process that is carried out at the cellular level which results in the assembly, arrangement of constituent parts, or disassembly of the nuclear envelope.

Genes annotated directly (3):
- PGA63 (Pga63p): acts upstream of or within, IEA
- SKP1 (SCF ubiquitin ligase subunit): acts upstream of or within, IEA
- KIN3 (serine/threonine protein kinase): acts upstream of or within, IEA

Further genes annotated to more specific terms (11):
ACC1 CPAR2_107070 CPAR2_212980 CPAR2_600670 CPAR2_702230 CPAR2_703140 FAS2 FEN12 KAR5 SMP2 VPS4

Identifier: GO:0006998
Synonyms: nuclear envelope organisation
Parent terms: is a membrane organization; part of nucleus organization; part of endomembrane system organization
Child terms with annotated genes: nuclear membrane organization (12)
